# OC 314

Organism: Homo sapiens
Source: Enrichr library DepMap WG CRISPR Screens Sanger CellLines 2019
Set type: genes whose CRISPR knockout reduces the fitness of a cancer cell line
Resource: https://depmap.org/

Genes (522):
A1BG A1CF ABCC11 ABCC9 ACBD7 ACER1 ACIN1 ACR ACSL4 ACSL5 ACTR1A ACTR3 ACTR8 ADAMTS17 ADAT3 ADH5 ADH6 AFP AGAP2 AGAP5 AGAP6 AGBL3 AGO3 AIRIM AK2
ALDOC ALG10B ALG5 ALG6 ALOX5 AMD1 ANGPTL5 ANKMY2 ANO3 ANP32B ANTXR2 AP3S1 APIP APOL2 APPL2 AQP9 AR ARF3 ARFGAP1 ARFIP1 ARHGAP11A ARHGEF35 ARID1B ARID4B ARID5A
ARMC10 ARMC2 ARMCX6 ARPC2 ARPC3 ARPIN-AP3S2 ARSK ART3 ASH2L ASNS ATG3 ATP1B3 ATP5MC2 ATP5PO ATP6V1G3 ATP8A2 ATP8B2 AVEN AZI2 B4GALT4 BAP1 BARD1 BAZ1B BCAP29 BCL2L15
BDP1 BIRC2 BLOC1S6 BMP8A BNIP2 BNIP3 BOD1L1 BRCA1 BRCA2 BRD1 BRD2 BSCL2 BTAF1 BTBD6 BTF3 BTF3L4 BTK C12orf43 C1orf146 C5orf15 CAST CASTOR3P CCAR1 CCDC144NL CCDC181
CCDC73 CCNB1 CCNI CCSER1 CD3D CD86 CDC25A CDCA5 CDIPT CEACAM6 CEND1 CENPO CEP170 CEP192 CEP57L1 CERS2 CETN3 CFAP161 CFAP210 CFLAR CHAC2 CHST10 CIAO2A CIMAP3 CIRSR
CKAP2 CLDND2 CMC2 CNGA1 CNOT1 CNTNAP3B COMT COXFA4 CPSF4 CRISP1 CSDE1 CSF2RA CSTF1 CTNNA2 CWF19L2 DCTN4 DDX1 DDX3X DDX42 DDX43 DDX51 DEFB103B DENND2D DGLUCY DHPS
DIS3 DNAJA1 DNAJC9 DNLZ DNM1L DNMT1 DPAGT1 DPPA3 DPY19L4 DPY30 DRGX DSTN DYNLL1 DYRK1A EAPP EDDM3B EEF1E1 EEF1G EEF2KMT EIF3H EIF4H ELMOD3 ELOF1 ELOVL1 ELP5
ELP6 ERBB3 ESCO2 ETFRF1 EXOC1 EXOC6 FAM111A FAM204A FAM216A FAM25A FAM3C FAR2 FBLIM1 FBXO42 FCGR1A FDPS FER FICD FMC1-LUC7L2 FRG2C FTH1 FTSJ3 G3BP2 GABARAP GALNT13
GAPDH GATB GFER GFPT1 GLIPR1L2 GPRASP3 GPRC5A GSK3B GTF2H2 GTF3C3 GTF3C4 GTF3C5 GYPB H2AB1 H2AC1 H2AC12 H2AC7 H2BC18 H2BC5 HEPN1 HGS HIGD1C HIKESHI HMGN2 HNRNPA1
HNRNPA1L2 HNRNPA2B1 HORMAD2 HPR HSCB HSP90AB1 HSPD1 HSPE1-MOB4 IDH3A IFI44L IGLON5 IL36B ILDR1 INO80C INPP5F INTS12 IPMK IPO7 IQGAP1 IRAK4 ITGAV JAM2 KCNH5 KCNIP3 KCTD9
KIF2A KRTAP12-4 KTI12 KYNU LAGE3 LARP1 LCMT1 LDB1 LETMD1 LIAS LMNA LMO7DN LRRC63 LRRC74A LRTM1 LSM12 LYPLA1 MAD2L1BP MAP1LC3B MAPDA MAPKAPK5 MBOAT2 MBTPS2 MCTS1 MDC1
MED29 METAP1 METTL17 METTL5 MFN1 MIA2 MIS18A MIS18BP1 MLST8 MMS19 MOB1A MOCS3 MORN1 MPPE1 MRPL42 MRPL48 MRPS27 MRPS31 MSTO1 MTFMT MTHFS MTIF2 MTO1 MVD MYH9
MYO18B MYO6 NAA16 NAT2 NDOR1 NDUFA13 NELFA NELFE NHLRC2 NHSL3 NIT2 NME6 NMRAL1 NOC4L NOL11 NOLC1 NOMO1 NOP53 NOTCH2NLA NQO1 NRBF2 NSMCE1 NSMCE2 NSMCE3 NSMCE4A
NT5DC2 NTS NUMA1 NXF2 ODR4 OGA OGDH OIP5 OLA1 ORC3 ORC5 OSBP PA2G4 PAICS PAIP1 PAK1 PARD3 PARP11 PCBD2 PDCD5 PDCL PDCL2 PDCL3 PELO PERP
PFDN1 PFDN5 PGAM1 PGK1 PI4KA PIGH PIGN PIK3C3 PKN2 PLEKHF2 PLEKHG4 PLGLB1 PMS1 PNKP POC1B POM121 POT1 POTEG POU2F1 PPAN-P2RY11 PPAT PPCS PPIE PPIL1 PPP1CA
PPP1R15B PPP3CB PPP6R3 PRAC1 PRAMEF11 PRAMEF13 PREPL PRKAG1 PRKG1 PRKRA PRKRIP1 PRP4K PRPF39 PSMC5 PSMD8 PSMG1 PTBP1 PTGES2 PTMA PTMS PTP4A1 PTPMT1 PTPN14 PXN PYHIN1
RAB18 RAB24 RAB28 RAB5A RAD18 RAD50 RAD52 RAD9A RAET1L RAP1B RAPGEF2 RASA1 RBM28 RBM44 RGS13 RHBDD1 RHEBL1 RHOC RLIM RMI1 RNASE12 RNF168 RNF4 RNLS ROMO1
RPL22L1 RPL26L1 RPN1 RPN2 RPS6KA6 RRAGA RSRC2 RTCB RTEL1 RTRAF RUMY4 RWDD1 RWDD4 SAFB SART1 SCAF11 SCAP SCGB1C1 SEC63 SFT2D2 SHLD2 SKA3 SKIC3 SLC33A1 SLC7A1
SMURF2 SNRNP48 SOD2 SPIN3 SPMIP10 SRF SRP72 SRPK1 SSX1 ST3GAL1 ST3GAL6 STIL STN1 STT3A STYX SUCLA2 SUGT1 SUPT4H1 SYCP3 SYVN1 TAF1D TAF1L TAF2 TBCE TBL1XR1
TCEA1 TCEAL4 TCEAL9 TDG THG1L TIMM23 TIPRL TMED2 TMEM184C TMEM230 TMEM236 TMEM273 TMSB4Y TOMM20 TRA2B TRMT11 TRNAU1AP TTC4 TTF1 TUBB2B TXNDC9 UBE2G2 UBE2N UBQLN4 UGT1A5
UGT1A6 VMA22 VPS35 VPS50 WASF3 WDR48 WDR83 WNT6 WRN XPOT XRCC2 ZFP28 ZNF143 ZNF225 ZNF431 ZNF486 ZNF559 ZNF705D ZNF705G ZNF721 ZNF780A ZNF93
